CLOCORTOLONE PIVALATE
Homo sapiens, DSigDB

Evidence: approved drug, PubChem bioassay activity

Targets (4):
- AR (androgen receptor): Potency 0.0168 uM; Ratio Potency (uM) 0.15089 uM; Potency 0.1509 uM
- CFTR (CF transmembrane conductance regulator)
- NFE2L2 (NFE2 like bZIP transcription factor 2): Potency 0.0065 uM
- NR3C1 (nuclear receptor subfamily 3 group C member 1): Ratio Potency (uM) 0.0104357 uM
